# BIOCARTA_STATHMIN_PATHWAY

Organism: Rattus norvegicus
Source: MSigDB C2, Enrichment Map gene sets
Note: members projected from human orthologs

Genes (18):
Camk4 Ccnb1 Cd2 Cd247 Cd3d Cd3e Cd3g Cdk1 Hspa5 Mapk13 Prkacb Prkar1b Prkar2a Prkar2b Rb1cc1 Stmn1 Tsg101 Uhmk1
